# GO0060548 negative regulation of cell death

Organism: Rattus norvegicus
Source: miEAA, miRWalk GO mature

microRNAs (4):
rno-miR-146a-5p, rno-miR-1-3p, rno-miR-34a-5p, rno-miR-29a-3p
